Set: PMC9170821-JCMM-26-3183-s001.xlsx-Neu DAPI ERG VaDadj Vs NC-Gene ERG
Species: Homo sapiens
Database: Enrichr library Rummagene transcription factors
Study: PMC9170821
Set type: gene sets mined from supplementary tables of open-access papers
Resource: https://rummagene.com/

Genes (933):
SLC6A15, AOPEP, HSP90AA4P, ATP6V1B2, VRK2, HDAC4, HIP1, TJP1, GRAMD1B, CHD7, CABLES1, CDK6, OLIG1, LIMA1, PLLP, PCDH11Y, CST3, MARCKS, SOX6, PHACTR3, PXK, HNRNPU, TENM4, SLC1A2, PRKG2,
PHLPP1, EPN2, CREB3L1, KIAA0319, DIP2C, OLIG2, CARMIL1, ANKUB1, EGFR, OPHN1, GATAD2B, PTGES3, XKR6, PREPL, LIMCH1, SRSF6, RIN2, UCHL1, DGKG, FUT8, IL1RAP, USP47, SLC17A7, LRRN1, ZNF462,
VIPR2, KCNQ1, ACTR3, ZFHX4, CACNG4, A2M, MMP17, NFATC3, CDH8, NACC2, TMEM144, RASGEF1C, STK33, SPTLC2, PABPC3, OLFM2, RAB3IP, PLSCR4, BCHE, HIPK2, CTSB, NEDD4L, NCDN, ADARB2, CMYA5,
VSNL1, SDC3, PDXDC2P, COBL, CPED1, PSEN1, MYH14, CSPG4, XPO1, PPP6R2, SLC2A5, SMURF1, UPF3A, ITM2B, GRM7, NAP1L3, APCDD1, AEBP2, EPHA4, PCDH15, FAXDC2, STK32A, IFNGR2, SRPK2, EIF4A2,
MROH9, SLC44A1, CALM1, PRTG, SRGAP3, PSAP, KCNIP4, SLC4A10, TULP4, PRKCB, ASAH1, TBC1D12, PRR16, KLHL6, NAP1L1, HSP90AB3P, CRACDL, PGM2L1, DNM3, SHC3, SCN3B, KIAA1755, GAS7, NKTR, CHORDC1,
RPL13, ATAT1, TRIP11, ACER3, CHST3, FRMPD4, CALY, GABRB2, NTM, SAMD4A, SEZ6L, POU3F3, SPRED2, MYO10, TIAM1, EPB41L3, GRIA4, RAPGEF5, NELL2, TET1, ARID1A, NKD1, GABBR2, SERINC3, ZDHHC14,
RAB6B, PRRX1, RIN3, TMEM156, FARP2, TRIM62, CC2D2A, ARHGAP25, TNS1, BCL6, CELF2, NXPE3, MERTK, ARAP2, UST, RYR3, FAR1, KCNT2, ARHGAP6, MAN1A1, ZNF652, ZNF423, UGGT2, SORL1, TACC2,
LRP4, CAMKMT, DPF3, NUFIP2, ARFGEF1, COL9A2, COL11A1, P4HA1, CUX2, RCBTB1, ELL2, NAALADL2, SSX2IP, NRCAM, MTCL2, SPRY4, PDE7B, SNAP25, CNTNAP3, ELFN2, PBRM1, HSPA1A, ATP13A3, FOXN2, CLIP2,
APP, HSPA4L, YWHAB, ELAVL2, MYCBP2, INO80D, RNF144B, TMX4, CREM, PRUNE2, EPHA6, AAK1, ADD3, PHLDA1, LDLRAD3, GRK3, FSTL5, CDH19, PCLO, FMO5, GLUL, NSD1, MTMR3, PDGFRA, PHYHIP,
ELOVL5, ALCAM, FYN, LIMD1, FZD3, SMARCC1, GNAS, SNX10, SIPA1L3, RBM33, SH3GL3, RTN4, FTL, SOX13, GRM1, SYT17, CBFB, PTPRJ, DPYD, RAB10, TAFA1, PHYHIPL, NINL, CREG2, SIPA1L1,
DCC, YWHAH, CERCAM, APPL2, ACAP3, HTRA1, HFM1, OGFRL1, RAPGEF1, ENO2, EML4, GRAMD1C, NKAIN3, NPTN, CSMD2, OTUD7B, SOX2, NXPH1, STMN1, ZNRF2, GUCY1B1, MT-CO1, SLC24A3, GPM6B, BEX1,
ETV1, CERS4, PDE1A, MIDN, NAMPT, KLHL5, RNF111, CASTOR3P, NFIB, SOX8, NLGN1, ARHGAP15, PLPP4, THADA, PRKAG2, MSN, CSMD3, HDAC8, RFTN2, DCLK1, ENC1, HIF3A, COL16A1, P2RY12, MYT1,
GLCCI1, TMSB4X, POGZ, SOX5, MEF2C, TMCC3, BCAN, PON2, CACNA1E, TNK2, PARP14, SCN9A, MITF, FGF12, RASGEF1B, ZBTB16, ATP2C1, PTPRZ1, PTPRC, GPSM2, AFAP1L2, MEGF10, CALM3, SULF2, PREX2,
ZNF385B, COL4A4, SAMHD1, TUBB4A, TMEM132D, AJAP1, MTURN, CHST11, SOCS6, SCN1A, CNTN3, BMP7, PTN, LRRC4C, VCAN, SOX4, CLEC16A, HOOK1, FXR1, ATP10B, CELF4, CACNG5, TRAF4, APBA2, YWHAG,
SPRYD3, SH3D19, HERC4, ST8SIA1, ARHGAP31, STX8, MS4A6A, NLGN4Y, PYGO1, SORCS3, TUBB, TENM2, LPAR1, ZMIZ1, MPZL1, NPY1R, BNC2, ADGRL3, SMOC1, LRP1, ATG4C, TNS3, EMID1, BCL2L14, POU2F2,
NCAM2, OLFM3, CASK, MSR1, PIK3AP1, SRGN, SUSD5, WWP2, TBC1D2B, KLHL22, MTSS1, KAT2B, WDFY2, JAK2, RORA, GRIN2A, GDA, PARD6G, ZHX3, CECR2, PALLD, ZNF521, BLM, USP24, KCNJ10,
ACACB, GNAQ, PPM1B, CHST8, ATRNL1, ASIC1, WSCD1, PCDH9, MKRN3, CACNB2, PLPP3, MS4A6E, TPT1, G3BP2, KCNIP1, SHROOM4, TNFRSF1B, CRB1, LRRTM4, HCLS1, USP54, APBB2, TCF7L2, NRG2, BHLHE41,
UVRAG, MMP16, PJA2, PHLDB1, SYN2, MT-CO3, MTSS2, FARS2, AASS, MPPED2, YWHAZ, CACNA1A, GLRA3, CRTAC1, BPTF, GABRA4, GRID1, COL9A1, ZEB1, MANBA, GBF1, ADGRG1, SPSB4, NCKAP5, MT-ND4,
CCSER2, MAP3K1, LINGO1, HERC2, HPCAL4, SRRM4, GPR37L1, DIRAS2, TAGLN3, SPACDR, GABRG2, ZC4H2, ANKRD55, MAST3, BCR, PAK3, GABRA2, DNAJB6, PDSS2, DNER, DAPK1, CAMK2N1, PELI2, ZNF483, COL20A1,
EBF4, ALDH1L1, PLCE1, ERBB3, IRAK3, ARMH3, RNF150, SMARCA2, NPAS3, IGF2BP2, C1QL1, RUNX2, FAM184B, FRMD4A, TANC1, ARHGAP10, PRKCA, SDK1, RTN3, PDE4B, FA2H, NAV2, TMEM163, EEF2K, BICRAL,
PDS5B, BEST3, NME9, TMEM130, PDLIM5, PABPC1, NEFL, RXRA, AGAP1, ZMYND8, SHC2, SMAD3, SNCA, TRIM9, AMPH, IL17RA, PHF21B, RGCC, MT-CYB, PHF3, PDE3B, SLC7A14, UGT8, EPHA7, ASIC4,
ACSL1, VSTM2B, APOE, PADI2, HSP90AB1, DNMT3A, PDXDC1, PDZRN4, AUTS2, IMMP2L, CNTNAP3B, MTUS2, CHL1, HIP1R, SERINC1, RYR2, TSPYL2, GARNL3, MAML2, PID1, FADS2, SIRT2, SNAP23, ADAM28, CHKA,
GOLIM4, PEBP1, CNOT4, DOCK1, SLC25A13, PTPRR, STARD13, ZCCHC24, STMN2, KCNC2, SCAF8, KIF26B, TSPYL1, APOD, PSAT1, EP300, R3HDM2, CREB5, SERPINI1, TOMM20, CDH10, THBS2, DNAJB1, RBMX, TMEM196,
OSBPL3, PARD3B, ABTB2, PKM, SPRED1, GRIK4, ARHGEF4, MAP1A, HS3ST4, ATP13A4, SYN1, IKZF2, SERINC5, RNF149, RHBDL3, SPATA6, PACSIN2, BRD10, ASTN2, ESYT2, HS6ST2, LAMA4, ARL15, COMMD10, SYNPR,
MACF1, RAPGEF2, DPP6, SASH1, ITSN2, MBNL2, UTY, ZFHX2, ASCL1, OSBPL1A, NKAIN4, FRRS1L, CUEDC1, TRIB2, SUCLG2, PRNP, KAZN, DOCK2, KIF19, ILDR2, NTN4, FBXL7, LHFPL3, KCNH8, MT-ND1,
STK32B, PCSK1N, BBS2, NPTX1, ETV5, SPOCK1, CDHR3, MTCH1, CDH20, NDFIP1, PLD5, KCNQ5, PKD2, BAG3, MMD2, IL1RAPL1, NRGN, AK5, SAT1, KIZ, SLAIN1, CDK5R1, TIMP3, GRID2, PHACTR4,
SEM1, ABL1, KLF15, TCF12, PROM1, NRXN3, TNKS, CADM1, ZBTB20, ZBTB7C, TENM3, SMAD2, FAM149A, ATAD2B, CAMK2D, ABHD2, MAPKAP1, SLC35F1, GALNT18, CBLN2, FMN1, TPT1P8, SLC8A3, CLU, MAPK1,
SFPQ, RASGRF2, CHN1, GPRC5B, GRAMD2B, UBC, TPCN2, SNX22, SRGAP2, GPATCH8, ARHGEF6, SLC24A2, CMIP, SEMA5A, DSCAML1, CDYL, IGSF21, FERMT1, REEP5, GNA13, ADAM12, TAFA5, PCDH11X, ITGAV, HSPB1,
RHOBTB3, FAIM2, THBS4, NDRG4, NTN1, NXN, NLGN4X, ADIPOR2, ABHD12, CCDC50, MGLL, ZFPM2, KANK1, BCAS1, UGCG, TMEM132C, CHRM3, SSBP2, TBC1D14, GABRA1, SULT4A1, LIFR, PARD3, BRINP3, TLE2,
CERS6, QKI, SYNPO2, BTBD7, RDX, CDKL5, PEG10, PLEKHH2, RASAL2, RBM47, PPP3CA, CDH13, NTNG1, IGSF9B, CD82, CTNNA2, ST6GAL2, COL4A3, SYNE2, PIAS1, ARHGAP42, CAP2, IFI44L, MT3, SNTG1,
GRIA1, KCNIP3, EFNA5, CDC14B, TNR, PHC2, CRADD, ALK, GPR17, SGK1, TUBA1B, AGO3, ATP1B1, HCN1, RTKN, PSD2, MAN2A1, ADAMTS17, DAAM1, CDC14C, PTPRN, EPB41L4A, PPP1R15A, NAV1, UBE2D3,
CA10, CD74, CD86, COPA, H2AC8, DLGAP2, MAP1B, GFRA1, LRRK2, HSPD1, DDR1, CALCRL, INTU, RFX7, CACNA1B, CYRIA, REV3L, CNTNAP3C, KDM4B, GSG1L, EPC1, ABHD3, DSCAM, WFDC1, NUDT3,
TRAK1, MT-CO2, TACC1, ITGB8, GALNT13, GLS, CSPG5, KCND2, MXI1, NOS1, POU6F2, MAP4K5, FLI1, NEDD4, SKAP2, NCOR2, DOCK9, CRISPLD2, STX7, FCGR2A, SGCD, NAPB, HIBCH, HSPA1B, EPB41L2,
DECR1, PLD1, ROBO2, ACYP2, TTYH1, CHST9, DACH2, XYLT1, CTXND1, ADGRL2, NEU4, LUZP2, SYT4, MT-ATP6, PLP1, SARAF, FIGN, ADGRB1, P2RX7, PLAAT1, GNG7, KLF12, GNA12, ARHGAP26, FGFR1,
CHD6, RAMP1, NCAM1, CTNNA3, UBE2D2, UNC5D, BASP1, CAPN2, DYNC1I1, TNS2, MKLN1, OPCML, CTNNA1, IDS, HSPH1, H2AC4, CPQ, FOXP2, ADAMTS6, SLC1A1, EHMT1, CPT1A, PITPNC1, ZHX2, TSPYL4,
ZNF608, SYT1, WWOX, DNM2, SLC6A1, ASAP1, DLC1, TEK, NSF, CAMK2A, PLPPR1, ASCC3, EDIL3, MT-ND2, ZMYM4, ATP1A2, DNM1, HMGCLL1, DNAJB2, GALNT10, ABCC8, PDZD2, BAALC, CASTOR2, SESN3,
GRIN1, BEX2, MEGF11, DKK3, SOX10, NECAB1, NOVA1, TSPYL6, SPC25, PTCH1, CSMD1, NLGN3, EVI5L, AMZ1, MYO16, HERC1, RTN1, CCNH, SOS1, MT-ND3, PNMA2, KIF13A, DSEL, REL, SCFD2,
OXR1, ZSWIM6, RNF11, ANKIB1, SEMA6A, FBXO31, PARP8, HSP90AA1
